Signature: Leukemia_Stam09_40genes
Species: Homo sapiens
Database: GeneSigDB
Description: Table S4. Probe set IDs and descriptions  gene names  log-fold changes  and p-values  B-ALL samples 
Tissue: Leukemia
Study organism: Human
Platform: affy_U133Plus2
Source paper: PMID 20032505, TableS41

Genes (37):
AC096579.7, ACAA1, ACVR2A, ADAM10, ANXA2P2, BLK, CAPG, CD44, DAD1, DESI2, DNAJB6, DNTT, ELF1, FKBP5, GLUL, GOLGA3, GUCY1A1, KLRK1, LY75, MBNL1, MEIS1, MME, MPP1, MYO18A, PCDHGC5,
PLXNC1, PTPN6, PTPRC, RASA1, RHOBTB3, RP1-170O19.21, S100A10, SAP18, TES, VDR, WDR18, XBP1
